Organism: Drosophila melanogaster
Source: FlyEnrichr library GO Molecular Function 2018
Set type: genes annotated to a Gene Ontology molecular function

Genes (16):
- Sil1 (Sil1 nucleotide exchange factor)
- mrn (marionette)
- nrv1 (nervana 1)
- CG33310 (uncharacterized protein)
- nrv3 (nervana 3)
- CG7394 (uncharacterized protein)
- nrv2 (nervana 2)
- CG5250 (uncharacterized protein)
- CG10973 (uncharacterized protein)
- Vta1 (Vesicle trafficking 1)
- Roe1 (Roe1)
- CG13551 (uncharacterized protein)
- CG11703 (uncharacterized protein)
- alphaSnap (alpha Soluble NSF attachment protein)
- CG32727 (uncharacterized protein)
- CG8531 (uncharacterized protein)

Gene set: ATPase regulator activity (GO:0060590)
